ZNF620 (zinc finger protein 620)
Homo sapiens, ChEA3 tissue library, muscle

Content: genes co-expressed with the factor in samples of this tissue

Co-expressed genes (300):
ZNF713 HINFP RP11-111M22.2 CTCFL HYKK MRPS17P1 CFAP74 TMEM192 MACROD2 LRRC57 CDC20B ZBTB8B CTB-134H23.3 SPN ZNF674 MTO1 ZNF169 ACBD7 CFAP221 ZNF793 ZNF527 XPNPEP3 METTL2B KIF6 ZNF382
FAM221A TCEANC ZNF431 CTRC CA5A MCF2L2 FRRS1L KIR3DX1 ZNF506 MEIOC SPIB ZNF429 CYP4F8 SLC35E3 NKAP TCF23 RPS6KA5 SSTR2 ZKSCAN3 NANOG HAP1 TCEANC2 FBXO27 NPFFR1 GYG2P1
ZNF200 PPP5D1P LINC02898 RP5-1000K24.2 SHPRH ZNF675 CCDC30 RNFT2 TSPAN10 ZNF445 SLC27A5 SPIRE2 OR7D2 ARL11 PAAF1 CYB5R5 MORN3 ZNF549 ZNF493 PLPP2 SEC14L6 SCLY NWD1 C15orf40 RP11-307A17.2
GPR82 ZNF891 GPALPP1 PXMP4 GTF2IP7 ZNF554 SLFN12L ZNF101 TTC16 ADH4 C2orf81 LRRTM4 ZNF430 BEND2 UGT1A1 SIGLEC10 HELB ZNF483 RASEF HTRA4 TSLIG3C RP1-76C18.1 ZC3H12D LY9 ZNF383
ZNF99 PDE12 SACK1F CNGB1 NCMAP AC110926.4 CCL22 RP11-586D19.1 HCAR1 PDE6A AC008072.1 CCDC125 TAF8 C2orf92 TRMT9B BCAS3 SYTL1 MPLKIP CTD-2554C21.2 TYW5 ZNF440 LGSN ZNF665 TSEN2 LRRC74B
CATSPER2 STK33 CRYBB2P1 FAM228B ZNF8 LCLAT1 CATSPERG KCTD19 NOPCHAP1 OLA1P3 FGF13 SLC14A2 RPAP2 HRH4 ITK ZNF347 ORC4 MAPKAPK5 SCART1 ZNF26 AKR1B15 ATP9B STRC WHAMMP3 USP37
CEP43 EFCAB3 EPB41L4A RP11-169L17.3 ZNF519 RP11-74M13.4 DPY19L2P2 FCRL2 SFXN2 ZNF100 MTARC1 PLEKHD1 CDKL5 CYP2B7P RP11-455G16.1 KIAA1328 RP11-566K19.12 ALG11 RP11-58E21.1 SPP2 FSIP2 CYP3A5 ZNF774 DLEU1 RP11-15G8.1
ZBTB25 ZNF850 INO80C DISP2 C12orf60 EYS C4BPB WDR31 RP11-47I22.4 GRM6 CAPS ZNF19 MMS22L FAM47E IKZF3 MED9 SCAI GLB1L3 XRCC2 TMEM105 KLRD1 SLC19A4P TRUB2 TMEM236 ZFP14
AC073065.3 ZNF670-ZNF695 RDH16 FBXO48 NIBAN3 GSTO2 PDCD6IPP2 TOGARAM2 ZNF70 TPH2 FRK GLIPR1L2 SHC4 L2HGDH SPATA6L TRAPPC2 RP11-44F14.1 RP11-10O17.1 IDO2 KPNA5 C12orf76 RNF125 ATG10 C4orf36 FAM227A
AL023806.1 SSBP2 MRPL42 MTCO1P25 GFI1B PARP15 SLC13A5 ZDHHC15 WDPCP COL28A1 UPB1 WNT9B ADAMTSL3 ACTR3B ZSCAN30 RP11-124L9.2 HAMP WDR93 SLC4A8 PCDHA4 PRRG4 RP1L1 YWHAQP5 SLC22A25 UNC80
RP11-386I23.1 FAM241A SPMIP5 RP11-809N15.3 HERC2P8 ZBTB8A KIN ZNF714 RP11-402K9.1 BORCS8 EPPIN EPS15P1 ZNF562 ACSL6 ZNF480 WBP2NL POU5F1B HERC2P5 HTN3 TMEM116 MARVELD3 MTRFR ASB3 C17orf75 RP11-536C10.3
ACTG1P9 BCAS4 INTU SLC5A5 MRPS5 BCL2L14 GTPBP10 CEACAM22P TTC7B CHST6 TMEM212 RP11-286N22.8 CCDC122 AMN1 TEX9 CLEC2D NLRP12 KLC3 OPHN1 FUT9 AC073333.1 SLC26A8 EFCAB11 ZNF321P RBM28
